# optic atrophy 3

Organism: Mus musculus
Source: Alliance of Genome Resources disease annotations
Evidence codes: IEA electronic annotation

An optic atrophy characterized by optic atrophy and cataract that has material basis in heterozygous mutation in the OPA3 gene on chromosome 19q13.32.

Associated genes (1):
- Opa3 (optic atrophy 3): implicated via orthology, IEA based on OPA3 (Hsa)

Identifier: DOID:0111433
Synonyms: ADOAC; autosomal dominant optic atrophy type 3; OPA3; OPA3, autosomal dominant; optic atrophy 3, autosomal dominant; optic atrophy 3 with cataract
Parent terms: is a autosomal dominant disease; is a cataract; is a Hereditary Optic Atrophies
